Organism: Homo sapiens
Source: Harmonizome dataset GO Molecular Function Annotations
Set type: molecular function
Association: gene-molecular function associations from curated gene annotations
Measurement: association by literature curation

Genes (12):
- POP1 (POP1 ribonuclease P/MRP subunit)
- POP4 (POP4 ribonuclease P/MRP subunit)
- POP5 (POP5 ribonuclease P/MRP subunit)
- POP7 (POP7 ribonuclease P/MRP subunit)
- RPP21 (ribonuclease P subunit p21)
- RPP25 (ribonuclease P/MRP subunit p25)
- RPP30 (ribonuclease P/MRP subunit p30)
- RPP38 (ribonuclease P/MRP subunit p38)
- RPP40 (ribonuclease P/MRP subunit p40)
- TSEN15 (tRNA splicing endonuclease subunit 15)
- TSEN2 (tRNA splicing endonuclease subunit 2)
- TSEN34 (tRNA splicing endonuclease subunit 34)

Gene list: trna-specific ribonuclease activity
Catalysis of the hydrolysis of phosphodiester bonds in tRNA molecules. (Gene Ontology, GO_0004549)
Link: http://amigo.geneontology.org/amigo/term/GO:0004549
